# chronic granulomatous disease

Organism: Rattus norvegicus
Source: Rat Genome Database disease ontology annotations
Evidence codes: ISO sequence orthology

A phagocyte bactericidal dysfunction characterized by an inability to resist repeated infectious diseases and a tendency to develop chronic inflammation. Life-threatening recurrent fungal and bacterial infections affecting the skin, lungs, liver, lymph nodes, and bones may occur along with swollen areas of inflamed tissues known as granulomas that can be widely distributed.

Genes annotated directly (10):
- Cyba (cytochrome b-245 alpha chain): ISO from ClinVar PMID:10759707; ISO PMID:10759707; ISO PMID:1415254; 2 more
- Cybb (cytochrome b-245 beta chain): ISO from CTD PMID:11045425; ISO PMID:11122248; ISO from ClinVar PMID:1520880; 1 more
- G6pd (glucose-6-phosphate dehydrogenase): ISO from CTD PMID:4125296
- Ifng (interferon gamma): ISO PMID:22883043
- Ncf1 (neutrophil cytosolic factor 1): ISO from ClinVar; ISO PMID:2393022; ISO PMID:7678602
- Ncf2 (neutrophil cytosolic factor 2): ISO from ClinVar PMID:10498624; ISO PMID:2393022
- Ncf4 (neutrophil cytosolic factor 4): ISO from ClinVar PMID:16880254
- Rnf157 (ring finger protein 157): ISO from ClinVar PMID:25741868
- Tlr5 (toll-like receptor 5): ISO PMID:18155283
- Tlr9 (toll-like receptor 9): ISO PMID:18155283

Further genes annotated to more specific terms (6):
Rsph9 Rag2 Rag1 Cybc1 Rbpj Otc

Identifier: DOID:3265
Synonyms: autosomal recessive chronic granulomatous disease; Bridges-Good syndrome; CGD; chronic granulomatous diseases; congenital dysphagocytosis; Quie syndrome
Parent terms: is a phagocyte bactericidal dysfunction
Child terms with annotated genes: autosomal recessive chronic granulomatous disease 2 (2); autosomal recessive chronic granulomatous disease 1 (1); autosomal recessive chronic granulomatous disease 4 (1); autosomal recessive chronic granulomatous disease 3 (1); X-linked chronic granulomatous disease (3); autosomal recessive chronic granulomatous disease 5 (1); combined cellular and humoral immune defects with granulomas (4)
